Organism: Homo sapiens
Source: Enrichr library Enrichr Submissions TF-Gene Coocurrence
Set type: genes that most often occur with a transcription factor in gene lists submitted by users
Resource: http://amp.pharm.mssm.edu/Enrichr

Genes (299):
ABL1, ABR, ACLY, ACO2, ACTB, ACTN1, ACTN4, ADGRL1, AGAP1, AGO2, AGRN, AHNAK, AKAP13, ANK1, ANK3, ANKRD11, ANKRD52, AP3D1, APLP2, APP, ARHGAP35, ARHGDIA, ARHGEF12, ARID1A, ARID1B,
ARRB1, ATP1A1, ATP2A2, ATP2B4, ATP9A, ATXN2, ATXN2L, AURKB, BAIAP2, BCL9L, BCR, BHLHE40, BPTF, CALD1, CAPRIN1, CBX6, CCND1, CCND2, CDC42BPA, CDC42BPB, CDK6, CDKN1A, CELF2, CELSR1, CHD2,
CHD3, CHD6, CIC, CIRBP, CLIP2, CLSTN1, CREBBP, CRIM1, CTBP1, CTDSP2, CUX1, CYFIP2, DAB2IP, DBN1, DDIT4, DDR2, DDX17, DDX3X, DGKZ, DHCR24, DLC1, DLG5, DLGAP4, DNPEP, DOT1L,
DPYSL2, DST, DUSP6, DYNC1H1, ECE1, EEF2, EGR1, EIF4B, EIF4G1, EIF4G3, ENC1, EP300, EPRS1, ERGIC1, EZR, FADS1, FADS2, FAM120A, FANCA, FASN, FAT1, FGFR1, FLNA, FLNB, FN1,
FOSL2, FOXK1, FOXP1, FSCN1, GCN1, GIT1, GNAS, GPI, GSE1, HCFC1, HHAT, HIPK2, HMGCS1, HNRNPA0, HNRNPU, HNRNPUL1, HOOK1, HOOK2, HSP90AA1, HSP90AB1, HSPB1, HSPG2, HUWE1, IGF1R, ILF3,
IQGAP1, IQSEC1, ITM2C, ITPR1, JADE2, JUN, JUP, KANK2, KHSRP, KIF1B, KIF1C, KLF13, KMT2B, KPNB1, LAMA5, LAMC1, LARP1, LASP1, LDLR, LOXL2, LPP, LRIG1, LRP1, LRP5, MACF1,
MAP1B, MAP4, MAP4K4, MARCKS, MAZ, MBNL1, MED13L, MEF2D, MEGF8, MGLL, MIDN, MINK1, MKNK2, MLF2, MLLT6, MPRIP, MRPS12, MRPS7, MRTFA, MSI2, MTSS2, MYBBP1A, MYCBP2, MYH10, MYH9,
MYO18A, MYO1C, MYO9B, NAV1, NAV2, NCOA3, NCOR2, NDST1, NEDD4L, NFIA, NFIB, NFIC, NFIX, NIBAN2, NISCH, NOL6, NOTCH1, NOTCH2, NPPC, NUCLEOLIN, PABPC1, PBX1, PCBP2, PCDHB16, PDPK1,
PDXK, PER1, PHF2, PHLDB1, PIGU, PIP5K1C, PITPNM2, PITRM1, PKM, PKN1, PLEC, PLPP3, PLXNA1, PLXNB2, PLXND1, PML, POLR1B, POLR1G, POLR2A, PRG2, PRKCA, PRKCSH, PRNP, PRRC2A, PRRC2B,
PRRC2C, PSAP, PTBP1, PTP4A3, PTPRF, PTPRS, PUM1, PXDN, PYGB, RAI1, RANGAP1, RAPGEF1, RBFOX2, RBMS1, RERE, RHOB, RRBP1, RTN4, SBF1, SERPINB8, SERPINH1, SF1, SFPQ, SH3PXD2A, SIPA1L3,
SLC6A6, SLC7A1, SLC7A5, SMARCA2, SMARCA4, SOX4, SPEN, SPTAN1, SPTBN1, SQSTM1, SRCAP, SREBF2, SRRM2, SYNE1, TACC1, TCF3, TEF, THRA, TLE3, TLN1, TNK2, TNPO1, TNPO2, TNRC18, TNRC6B,
TNS1, TNS3, TPM1, TRAF3, TRIO, TRRAP, TTYH3, TUBB, TXNIP, U2AF2, UBAP2L, UBR4, UBTF, UTRN, VIM, WNK1, ZBTB7A, ZC3H4, ZFHX3, ZFP36L1, ZFP36L2, ZMIZ1, ZMIZ2, ZMYND8

Gene list: ZC3H7B
